# mmu-miR-6919-5p

Organism: Mus musculus
Source: DIANA-TarBase v9

Targets supported by HITS-CLIP (12):
- Afg3l2 (AFG3-like AAA ATPase 2)
- Ago3 (argonaute RISC catalytic subunit 3)
- Cenph (centromere protein H)
- Ctsd (cathepsin D)
- Eef1b2 (eukaryotic translation elongation factor 1 beta 2)
- Ggta1 (glycoprotein galactosyltransferase alpha 1, 3)
- H4c4 (H4 clustered histone 4)
- Myo1c (myosin IC)
- Myo5a (myosin VA)
- Rac1 (Rac family small GTPase 1)
- Usp34 (ubiquitin specific peptidase 34)
- Zfp280b (zinc finger protein 280B)
